NAP (HMDB00217)
Homo sapiens, Enrichr library HMDB Metabolites

Set type: enzymes and proteins linked to a metabolite
Resource: http://www.hmdb.ca/downloads

Genes (169):
AASDHPPT, AASS, ADH1A, ADH1B, ADH1C, ADH5, ADH7, AFMID, AKR1A1, AKR1B1, AKR1C1, AKR1C2, AKR1C3, AKR1C4, AKR1D1, ALDH18A1, ALDH1A3, ALDH1B1, ALDH1L1, ALDH1L2, ALDH2, ALDH3A1, ALDH3A2, ALDH3B1, ALDH3B2,
ALDH4A1, ALDH7A1, ALDH8A1, ALDH9A1, ART1, ART3, ART4, ART5, BLVRA, BLVRB, BST1, CAT, CBR1, CBR3, CD38, CRYZ, CYP17A1, CYP19A1, CYP1A1, CYP1A2, CYP1B1, CYP21A2, CYP24A1, CYP27A1, CYP27B1,
CYP2A13, CYP2A6, CYP2A7, CYP2B6, CYP2C19, CYP2C8, CYP2C9, CYP2D6, CYP2E1, CYP2F1, CYP2J2, CYP2R1, CYP2S1, CYP39A1, CYP3A4, CYP3A43, CYP3A5, CYP3A7, CYP46A1, CYP4A11, CYP4A22, CYP4B1, CYP4F2, CYP4F3, CYP4X1,
CYP4Z1, CYP51A1, CYP7A1, CYP7B1, CYP8B1, DCXR, DECR1, DECR2, DHCR24, DHCR7, DHDH, DHFR, DHRS4, DHRS9, DKFZP686B0215, DPYD, FAR1, FAR2, FASN, FDFT1, FDXR, FMO1, FMO2, FMO3, FMO4,
FMO5, FMO6P, G6PD, GAPDH, GAPDHS, GFUS, GLUD1, GLUD2, GMDS, GMPR, GMPR2, GRHPR, GSR, H6PD, HMGCR, HSD11B1, HSD11B2, HSD17B1, HSD17B2, HSD17B3, HSD17B7, HSD17B8, HSD3B1, HSD3B2, IDH1,
IDH2, KCNAB2, KDSR, KMO, ME1, ME2, ME3, MECR, MSMO1, MTHFD1, MTHFD1L, MTHFD2, MTHFR, MTRR, NADK, NNT, NOS1, NOS2, NOS3, NOX1, NQO1, NR1, NSDHL, NUDT7, PECR,
PGD, POR, PTGR1, PTGR2, PYCR1, PYCR2, QDPR, RDH10, RDH5, RDH8, RETSAT, SC5D, SIRT6, SPR, TM7SF2, TXNDC2, TXNRD1, TXNRD2, TXNRD3
